Organism: Homo sapiens
Source: ChEA3 tissue library, brain
Content: genes co-expressed with the factor in samples of this tissue

Co-expressed genes (300):
PRRG3, PDGFA, KCNJ2, FGF23, LRRC69, CYP3A5, KCNJ15, NPM1P40, USP8, KCNJ3, MAFF, PGM5P2, PARD6B, RPS6KA6, HLA-DQA1, ADAMTSL3, GDPGP1, NABP1, ZNF302, GMFB, NEDD4L, PNISR, GRAMD4P3, NCALD, PAN3,
TMEM212, RASEF, FOXP1, TCAF2, ANKRD36B, RBM25, STK3, SULT1B1, TRA2A, RO60, CNNM2, SP100, CD47, ANKRD36C, HTN1, ATAD3C, DNMT3A, CFAP251, MYLK3, EIF4E, SPINK9, SHISA9, CYSLTR1, PPIG, STRN3,
AC006509.7, RP11-536C10.3, FSIP2, FAM228B, CTD-2062F14.2, BMPR1B, ANKRD20A1, ANKRD20A2P, AHI1, PLEKHA3, NEUROD2, ZNF26, MARVELD2, BAG4, CEP290, ZBTB20, ZC3H11D, ANKRD26, TNRC6B, CCNC, SLC25A37, ZRANB2, LCLAT1, PTBP2, TOR1AIP2,
KIAA1328, RPSAP48, ASTN2, CHST5, APOOL, SHOX, OCLN, REXO1L1P, MRPL42, EMP2, SKIDA1, MORC4, ZNF471, PAFAH1B2, TNFSF13B, POLR2J3, CFAP69, MMS22L, BARD1, ODF2L, LUC7L3, PCDHA4, FRK, NR6A1, EFNA5,
RP11-631M6.2, CRLF3, TBC1D8B, SFT2D2, SINHCAFP3, CADM1, SLFN12L, ZNF286A, C2orf81, CSNK1A1, ANKRD36, HNRNPA1P54, MIER1, SINHCAF, DPPA4, RP1-76C18.1, KCNE4, RNPC3, CCDC66, GBP1P1, KIR3DX1, SBNO1, CLN5, TMEM41B, KLRD1,
BROX, MDM4, RPAP2, SPTLC3, WDPCP, ANKRD10, SREK1, SAR1A, INTS6, KLLN, SYT14, MPV17L, THUMPD1, ARID2, LCMT2, SAG, CCDC122, CENPC, ANKRD20A5P, PCDHGA10, PGBD4, TLK1, KYNU, ASB3, ZNG1C,
KCNK6, ARID4A, ACSM2A, PPM1N, TMEM45A, AASS, CCDC88A, TRIM72, KMT2E, RP11-153M7.3, NOPCHAP1, PCF11, TBL1XR1, BTN3A2, BAZ2B, SACK1F, CNOT9, TRAPPC2, PEAK1, NEMF, KAT7, LDHAL6CP, AP002962.1, IKZF3, ANP32E,
TNFRSF9, REL, KPNA5, MAB21L3, BCDIN3D, FRG1HP, TRIM59, UGT2A1, SPP2, RP11-113I24.1, ATP10B, MIPOL1, ANKRD20A3P, TCERG1, RNF168, TCF23, HTN3, RP11-749H20.3, ADH4, PARP15, ZSCAN30, PDS5B, TRAPPC3L, TBC1D32, CCDC144A,
PHIP, ARHGAP15, FBXO15, ZNF891, NANOG, FAM241A, CCDC90B, INTU, TMEM209, ANKRD18CP, GPATCH2, RGPD5, LINC02898, NMD3, MAPK1IP1L, ANKRD26P3, TMEM33, MTF2, DCP2, ZFP42, PUS7L, PPP1CB, FBXO48, TOGARAM2, LARP7,
ARGLU1, ANKRD62, RP11-307A17.2, CRX, RP11-572P18.1, HNRNPH1, SPG7, GCC2, CHD1, KIN, FOXH1, NIBAN3, TFPI, MTPAP, ZNF557, RDH16, ORC4, MPHOSPH9, ITGAX, SEPTIN7P2, CXADR, TMEM182, LSM12, RP11-38O23.4, RP5-1000K24.2,
G3BP1, BLOC1S6, ZIC2, PPP6R3, TMTC3, RP11-169K19.1, PTGIR, SENP5, TSPAN6, ADAM32, CCDC38, SKIL, KIAA0232, ZNF333, TPH2, CHST12, TMEM236, ZFHX4, ZNF562, WNK3, DCLRE1C, EFCAB3, THRAP3, CA5B, RSL24D1P8,
DOCK7, NEDD4, DAAM1, ZNF292, C5AR2, PCDHGA8, PKD1L2, N4BP2L2, SLX4IP, MARCHF6, THOC2, PCMTD1, ZNF638, MLLT3, XAF1, CCDC144CP, TOB1, EIF4EP2, KLRK1, RP11-145A3.4, ZNF397, ATP9B, SPN, ZBTB8B, SENP7

Transcription factor: ZNF121 (zinc finger protein 121)
